Organism: Homo sapiens
Source: miEAA, TransmiR Transcription factors precursor

microRNAs (27):
- hsa-mir-6741
- hsa-mir-6859-1
- hsa-mir-11401
- hsa-mir-12136
- hsa-mir-6803
- hsa-mir-4252
- hsa-mir-4485
- hsa-mir-3175
- hsa-mir-451a
- hsa-mir-7854
- hsa-mir-4257
- hsa-mir-4729
- hsa-mir-144
- hsa-mir-6816
- hsa-mir-5684
- hsa-mir-486-1
- hsa-mir-648
- hsa-mir-1302-5
- hsa-mir-6504
- hsa-mir-6802
- hsa-mir-4524a
- hsa-mir-4732
- hsa-mir-6804
- hsa-mir-335
- hsa-mir-1207
- hsa-mir-1205
- hsa-mir-4803

microRNA set: ORC2
